Organism: Caenorhabditis elegans
Source: WormBase phenotype annotations

Genes whose perturbation gives this phenotype (5):
- unc-9 (Innexin;Innexin unc-9): (allele) WBPaper00027055; (RNAi) WBPaper00027055
- tax-4 (Cyclic nucleotide-gated channel): (allele) WBPaper00036207
- ric-7 (CRAL-TRIO domain-containing protein;DUF1336 domain-containing protein;uncharacterized protein): (allele) WBPaper00040694
- F58E10.8: (allele) WBPaper00040694
- tax-2 (Cyclic nucleotide-binding domain-containing protein): (allele) WBPaper00036207

Further genes annotated to more specific terms (39):
- acr-12 (AcetylCholine Receptor)
- acr-16 (Acetylcholine receptor subunit alpha-type acr-16)
- apa-2 (AP-2 complex subunit alpha)
- daf-11 (Receptor-type guanylate cyclase daf-11;guanylate cyclase)
- dbl-1 (Protein dbl-1)
- dyb-1 (Dystrobrevin-1)
- dyc-1 (Dystrophin-like protein 1)
- dys-1 (Dystrophin;Dystrophin-1)
- eat-4 (Major facilitator superfamily (MFS) profile domain-containing protein;putative vesicular glutamate transporter eat-4)
- F58H1.7 (Prohormone-4)
- glr-1 (Glutamate receptor 1)
- goa-1 (Guanine nucleotide-binding protein G(o) subunit alpha)
- lev-8 (AcetylCholine Receptor)
- mps-1 (MiRP K channel accessory Subunit)
- npr-1 (Neuropeptide receptor npr-1)
- nra-2 (Nicalin)
- nra-4 (Nicotinic receptor-associated protein 4)
- nrx-1 (Neurexin-3-beta)
- odr-1 (guanylate cyclase)
- oig-4 (Immunoglobulin domain-containing protein oig-4)
- R186.13 (ncRNA)
- rab-3 (Ras-related protein Rab-3)
- sek-1 (Dual specificity mitogen-activated protein kinase kinase sek-1)
- shw-3 (BTB domain-containing protein)
- slo-1 (BK channel;Calcium-activated potassium channel slo-1)
- snt-1 (C2 domain-containing protein;Synaptotagmin-1)
- stg-2 (STarGazin (mammalian calcium channel) homolog)
- stn-1 (Syntrophin-1)
- syd-2 (Liprin-alpha)
- syd-9 (Zinc finger protein syd-9)
- unc-13 (Phorbol ester/diacylglycerol-binding protein unc-13;Protein kinase C)
- unc-26 (Synaptojanin)
- unc-38 (Acetylcholine receptor subunit alpha-type unc-38)
- unc-43 (Calcium/calmodulin-dependent protein kinase II association-domain domain-containing protein;Calcium/calmodulin-dependent protein kinase type II)
- unc-47 (Vesicular GABA transporter)
- unc-49 (Gamma-aminobutyric acid receptor subunit beta;Neur_chan_memb domain-containing protein;Neurotransmitter-gated ion-channel ligand-binding domain-containing protein;Neurotransmitter-gated ion-channel transmembrane domain-containing protein;uncharacterized protein)
- unc-55 (Nuclear hormone receptor unc-55)
- unc-64 (Syntaxin-1A homolog)
- unc-77 (Sodium leak channel NALCN)

Phenotype: current measurement variant
Any observed variation in the measurement of current across the cell membrane compared to measurements in control animals. Current is a flow of electric charge through a medium.
Identifier: WBPhenotype:0002014
Parent terms: is a electrophysiology phenotype
Child terms with annotated genes: evoked postsynaptic current variant (32); endogenous synaptic events variant (11); photocurrent defective (2); miniature inhibitory post-synaptic current phenotype (1)
